DisGeNET Gene-Disease Associations
Organism: Homo sapiens
Source: Harmonizome
Gene-disease associations sourced from curated repositories, GWAS catalogues, animal models and the scientific literature

## Peripheral Axonal Atrophy
Atrophic changes of axons of the peripheral nervous system. (Human Phenotype Ontology, HP_0003384)
Genes: KIF1B, LMNA, MFN2, RAB7A

## Gm2-Gangliosidosis
Genes: FCGRT, HEXA, HEXB, HEXD, HHEX, OGA

## Androgen Receptor Deficiency
Genes: AR, IGF1

## Intraosseous Mucoepidermoid Carcinoma
Genes: MAML2

## Brachydactyly-Syndactyly Syndrome
OMIM mapping confirmed by DO. [SN]. (Human Disease Ontology, DOID_0050689)
Genes: HOXD13, MBOAT1

## Postoperative Endophthalmitis
disease cluster belonging to disease group vision (Genetic Association Database)
Genes: DEFB1, VEGFA

## Combined Immunodeficiency Disease
Genes: ADA, CTPS1, CXCL12, CXCR4, SCT

## Peritoneal Adhesions (Postoperative) (Postinfection)
Genes: SDHA, SERPINE1

## J-Pouch
Genes: EGF

## Atrichia
Genes: CYP27B1, GJB6, HOXC13, MBTPS2, VDR

## Underfolded Superior Helices
A condition in which the superior portion of the helix is folded over to a lesser degree than normal. (Human Phenotype Ontology, HP_0008583)
Genes: SLC16A2, SLC6A8

## Biventricular Congestive Heart Failure
Genes: MOCOS, SMCP, ZC4H2

## Idiopathic Eosinophilic Pneumonia
Genes: POSTN, TGFB1

## Ovarian Embryonal Carcinoma
An embryonal carcinoma that is located_in the ovary. (Human Disease Ontology, DOID_5681)
Genes: GPC3, TNFRSF8

## Carcinoma Sarcoma
Genes: MMP2

## Mandibulofacial Dysostosis With Alopecia
Genes: EDNRA

## Anastomosing Hemangioma
Genes: GNA11, GNA14, GNAQ

## Necrolytic Migratory Erythema
Genes: GCG, SST

## Prostatic Pain
Genes: KLK3

## Exposure Keratoconjunctivitis
Genes: ABCA12

## Lymphoma, Somatic
Genes: MAD1L1

## Intestinal Epithelial Dysplasia
Genes: ELF3, EPCAM, SPINT2, ST14

## Abnormality Of The Vestibulocochlear Nerve
Abnormality of the vestibulocochlear nerve, the eighth cranial nerve, which is involved in transmitting sound and equilibrium information from the inner ear to the brain. (Human Phenotype Ontology, HP_0009591)
Genes: COCH, DKK1

## Prefibrotic/Early Primary Myelofibrosis
Genes: JAK2

## Gluthathione Peroxidase Deficiency
Genes: GPX1

## Zlotogora-Ogur Syndrome
Zlotogora-Ogur syndrome is an ectodermal dysplasia syndrome characterized by hair, skin and teeth anomalies, facial dysmophism with cleft lip and palate, cutaneous syndactyly and, in some cases, intellectual disability. (Orphanet Rare Disease Ontology, Orphanet_3253)
Genes: GRHL2, IRF6, NECTIN1, PVR, WNT10A

## Histamine Intolerance
Genes: AOC1

## Unicoronal Synostosis
Genes: CEP120, CRYGD, FGFR3, MSX2, TWIST1

## Polyendocrine-Polyneuropathy Syndrome
Genes: DMXL2

## Acquired Protein S Deficiency
Genes: F2, PROC, PROS1, TFPI

